Organism: Caenorhabditis elegans
Source: WormEnrichr library GO Biological Process 2018
Set type: genes annotated to a Gene Ontology biological process

Genes (9):
- T14G8.3 (Hypoxia up-regulated protein 1)
- sec-61.A (Translocon Sec61/SecY plug domain-containing protein)
- T24H7.2 (Hypoxia up-regulated protein 1)
- srpa-72 (Signal recognition particle subunit SRP72)
- tram-1 (Translocating chain-associated membrane protein)
- sec-61.B (Protein transport protein Sec61 subunit beta)
- snap-29 (Soluble NSF attachment protein 29)
- F37F2.2 (putative signal recognition particle 19 kDa protein)
- ZK512.4 (Signal recognition particle 9 kDa protein)

Gene set: intracellular protein transmembrane transport (GO:0065002)
